Organism: Homo sapiens
Source: Enrichr library Virus-Host PPI P-HIPSTer 2020
Set type: human proteins that interact, or are predicted to interact, with a virus or viral protein
Resource: http://phipster.org/

Genes (29):
- APP (amyloid beta precursor protein)
- BAG3 (BAG cochaperone 3)
- BRCA1 (BRCA1 DNA repair associated)
- C4BPA (complement component 4 binding protein alpha)
- CD46 (CD46 molecule)
- CD55 (CD55 molecule (Cromer blood group))
- CFHR4 (complement factor H related 4)
- CSMD3 (CUB and Sushi multiple domains 3)
- CSNK2A1 (casein kinase 2 alpha 1)
- ELAVL1 (ELAV like RNA binding protein 1)
- ESR1 (estrogen receptor 1)
- FN1 (fibronectin 1)
- GRB2 (growth factor receptor bound protein 2)
- ICAM1 (intercellular adhesion molecule 1)
- ITGA4 (integrin subunit alpha 4)
- NPM1 (nucleophosmin 1)
- SELE (selectin E)
- SELP (selectin P)
- SFN (stratifin)
- SRC (SRC proto-oncogene, non-receptor tyrosine kinase)
- STAT1 (signal transducer and activator of transcription 1)
- STAT3 (signal transducer and activator of transcription 3)
- SVEP1 (sushi, von Willebrand factor type A, EGF and pentraxin domain containing 1)
- YWHAB (tyrosine 3-monooxygenase/tryptophan 5-monooxygenase activation protein beta)
- YWHAE (tyrosine 3-monooxygenase/tryptophan 5-monooxygenase activation protein epsilon)
- YWHAG (tyrosine 3-monooxygenase/tryptophan 5-monooxygenase activation protein gamma)
- YWHAH (tyrosine 3-monooxygenase/tryptophan 5-monooxygenase activation protein eta)
- YWHAQ (tyrosine 3-monooxygenase/tryptophan 5-monooxygenase activation protein theta)
- YWHAZ (tyrosine 3-monooxygenase/tryptophan 5-monooxygenase activation protein zeta)

Set: Human rhinovirus A40 1B
